Organism: Homo sapiens
Source: DisGeNET, all sources
Class: Disease or Syndrome

Score 0.3 or more (23):
- MPZ (myelin protein zero)
- PMP22 (peripheral myelin protein 22)
- GDAP1 (ganglioside induced differentiation associated protein 1)
- LRSAM1 (leucine rich repeat and sterile alpha motif containing 1)
- FIG4 (FIG4 phosphoinositide 5-phosphatase)
- TRPV4 (transient receptor potential cation channel subfamily V member 4)
- GJB1 (gap junction protein beta 1)
- LMNA (lamin A/C)
- MFN2 (mitofusin 2)
- KIF1B (kinesin family member 1B)
- SH3TC2 (SH3 domain and tetratricopeptide repeats 2)
- DYNC1H1 (dynein cytoplasmic 1 heavy chain 1)
- MORC2 (MORC family CW-type zinc finger 2)
- HOXD10 (homeobox D10)
- SPTLC1 (serine palmitoyltransferase long chain base subunit 1)
- EGR2 (early growth response 2)
- GARS1 (glycyl-tRNA synthetase 1)
- NEFL (neurofilament light chain)
- MTMR2 (myotubularin related protein 2)
- SPTLC2 (serine palmitoyltransferase long chain base subunit 2)
- SETX (senataxin)
- SBF2 (SET binding factor 2)
- SLC25A46 (solute carrier family 25 member 46)

Score 0.1 to 0.3 (31):
NDRG1, FGD4, DHTKD1, COX6A1, GSTT2, DNM2, HSPB1, SLC12A6, HSPB8, AARS1, MT-ATP6, SBF1, IGHMBP2, ARHGEF10, MED25, HINT1, MARS1, DNAJB2, BAG3, DES, GART, TTN, RAB7A, RNMT, CTDP1,
LITAF, MAD2L1BP, WASHC5, PRX, INF2, RAB7B

Score below 0.1, mostly text-mined (154):
HSPB3, HSPB2, MTM1, YARS1, YARS2, JPH1, HDAC6, CMTX3, HARS1, NEFH, PRPS1, AIFM1, BSCL2, ATP1A1, CANX, FXN, PRKN, PDK3, PLEK, PMP2, SMN1, PLEKHG5, GNB4, MUL1, CBLL2,
APOA2, CDC42, CNTF, EGFR, HADHB, KIF5A, MAG, MME, NEDD4, POLG, RIEG2, CCL2, SMN2, SOD1, SOX10, TNF, TSG101, MCM3AP, TFG, TUBA1B, PNKP, DCPS, SLURP1, AARS2, SPG11,
SLA2, ACTB, ACTG1, APP, ARSA, SERPINC1, ATP7A, BAG1, SCARB2, CD44, CMTX2, COX10, CSF1, CUX1, ACE, LMX1A, DNM1, DMPK, DRP2, LPAR1, EEF1A1, EMP2, EMP3, ERBB2, ERBB3,
FUS, GBA1, GBA1LP, GJB2, GJB3, GLC3B, GOT2, HCLS1, HK1, HPT, IL2RB, KARS1, STMN1, LCAT, MBP, MYO1A, NTF3, PFN2, PGK1, PGM1, PGR, PRB4, WNK3, PXMP2, REN,
RFC1, ROM1, SORT1, SGCA, SNRPN, SPARC, SRY, SURF1, TCF3, TNFRSF1B, WARS1, D1S111, MBS2, GAN, KHSRP, PER2, BUD31, SNURF, ARHGEF2, NRG2, SCO2, BCL2L11, FBLN5, DCTN2, GUSBP14,
RER1, PSIP1, RAB18, IQSEC2, TRIM2, TARDBP, HARS2, SACS, SIGLEC7, IL17B, MYO15A, MFN1, SLC2A4RG, TEKT3, ACD, SYVN1, DGAT2, AHNAK2, LRIG3, CFAP276, SLCO6A1, APCDD1, DFNA49, GSTK1, PLEKHM3,
MIR29A, GUSBP3, GSTT2B, GUSBP1

Disease: Charcot-Marie-Tooth Disease
UMLS: C0007959
